Organism: Macaca mulatta
Source: Gene Ontology annotations
Aspect: biological process
Evidence codes: IEA electronic annotation

Genes annotated directly (3):
- MYC (MYC proto-oncogene, bHLH transcription factor): involved in, IEA
- MSX1 (msh homeobox 1): involved in, IEA
- TP53BP1 (tumor protein p53 binding protein 1): involved in, IEA

Further genes annotated to more specific terms (1):
- RPL26 (ribosomal protein L26)

GO term: positive regulation of intrinsic apoptotic signaling pathway by p53 class mediator
Any process that activates or increases the frequency, rate or extent of intrinsic apoptotic signaling pathway by p53 class mediator.
Identifier: GO:1902255
Synonyms: positive regulation of intrinsic apoptotic signaling pathway by signal transduction by p53 class mediator; up regulation of intrinsic apoptotic signaling pathway by p53 class mediator; up regulation of intrinsic apoptotic signaling pathway by signal transduction by p53 class mediator; up-regulation of intrinsic apoptotic signaling pathway by p53 class mediator; up-regulation of intrinsic apoptotic signaling pathway by signal transduction by p53 class mediator; upregulation of intrinsic apoptotic signaling pathway by p53 class mediator
Parent terms: is a positive regulation of signal transduction by p53 class mediator; is a regulation of intrinsic apoptotic signaling pathway by p53 class mediator; is a positive regulation of intrinsic apoptotic signaling pathway
Regulates: positively regulates intrinsic apoptotic signaling pathway by p53 class mediator
Child terms with annotated genes: positive regulation of intrinsic apoptotic signaling pathway in response to DNA damage by p53 class mediator (1)
